GO term: dTMP kinase activity
Species: Rattus norvegicus
Database: Gene Ontology annotations
Description: Catalysis of the reaction: dTMP + ATP = dTDP + ADP.
Identifier: GO:0004798
Synonyms: thymidylate kinase activity
Parent terms: is a deoxynucleoside phosphate kinase activity, ATP as phosphate donor
Aspect: molecular function
Evidence codes: IDA direct assay; IEA electronic annotation; ISO sequence orthology

Genes annotated directly (2):
- Cmpk2 (cytidine/uridine monophosphate kinase 2): enables, IDA PMID:192455
- Dtymk (deoxythymidylate kinase): enables, IEA; ISO
